# Basal Cell Mammary CL:0000646

Organism: Mus musculus
Source: Enrichr library Tabula Muris
Set type: marker genes of a cell type
Resource: https://tabula-muris.ds.czbiohub.org/

Genes (93):
Mylk Ltbp2 Cnn1 Stac2 Tmem51 Gja1 Tes Arl4c Col17a1 Jag1 Col9a2 Trim29 Id4 Phlda3 Wnt10a Synpo Gjb3 Cpne8 Cxcl14 Tuba1c Apoe Pdlim3 Tagln Lmo1 Tpm1
Lamb3 Pltp Palld Bcam Rbpms Lgals7 Cotl1 Snai2 Crispld2 Krt5 Actn1 Moxd1 Igfbp3 Sorbs1 Krt15 Cda Gsto1 Dstn Fblim1 Tcf7 Smtn Pdlim4 Atxn1 Myl9 Rbp1
Actg2 Dusp7 Tmem278 Il17b Tpm2 Srm Wif1 Myh11 Sfn Flna Perp Krt14 Csrp1 Acta2 Luzp1 Pmepa1 Mical2 Sox4 Lgr4 Arc Krt17 Emb Lama3 Cdh3 Gjb4
Fermt1 Slpi Lgr5 Dusp6 Cald1 Col9a3 Nucleolin Icam1 Ptpre Col16a1 Pla2g7 Emid1 Chadl Fst Myl6 Runx1 Lmod1 Chi3l1
